# Monocyte, Conjunctiva

Organism: Mus musculus
Source: CellMarker 2.0
Tissue: Conjunctiva
Condition: normal

Marker genes (6):
- H2-Ab1 (histocompatibility 2, class II antigen A, beta 1): experiment (PMID 35361907)
- Cd74 (CD74 antigen (invariant polypeptide of major histocompatibility complex, class II antigen-associated)): experiment (PMID 35361907)
- Csf1r (colony stimulating factor 1 receptor): experiment (PMID 35361907)
- Apoe (apolipoprotein E): experiment (PMID 35361907)
- Lyz2 (lysozyme 2): experiment (PMID 35361907)
- Mafb (MAF bZIP transcription factor B): experiment (PMID 35361907)

Cell Ontology: CL:0000576
Papers: Single-cell transcriptional profiling of murine conjunctival immune cells reveals distinct populations expressing homeostatic and regulatory genes. Mucosal immunology 2022 (PMID 35361907)
